PD226020
Homo sapiens, Probes & Drugs

Targets (5):
- ALDH1A1 (aldehyde dehydrogenase 1 family member A1): biochemical pActivity 6.1
- IMPA1 (inositol monophosphatase 1): biochemical pActivity 4.9
- NPC1 (NPC intracellular cholesterol transporter 1): biochemical pActivity 5.45
- RAB9A (RAB9A, member RAS oncogene family): biochemical pActivity 5.55
- SMN1 (survival of motor neuron 1, telomeric): biochemical pActivity 4.9
